Organism: Homo sapiens
Source: DisGeNET, all sources
Class: Finding

Score 0.1 to 0.3 (228):
ACTB, ACAN, AGL, AGTR2, AMPD2, RERE, ATRX, KIF1A, BMP2, BMP4, BRAF, BUB1B, RUNX2, SERPINH1, CDC42, CDH11, CDKN1C, CHD1, CHD3, CLCN4, COL1A1, COL2A1, COL11A1, COL11A2, COX7B,
CTSK, DLG3, DLX4, DMD, SLC26A2, DVL1, DVL3, MEGF8, ELN, ERF, ACSL4, BPTF, FBN1, GPC4, FGFR1, FGFR3, FGFR2, FOXC1, FLII, FLNA, FLNB, MTOR, FZD2, GABRD, GDI1,
GHR, GLI2, GRIN1, HCCS, HCFC1, HSPA9, IGF2, IREB2, KCNQ1, KIF22, KRAS, LBR, LIFR, LMNA, LRP2, SMAD4, MAF, MAN2B1, MECP2, MGP, NF1, NFIX, TONSL, NRAS, ROR2,
DDR2, P4HB, PAK3, PDE4D, PDGFRB, PEX1, PIK3R1, PITX2, POR, POU1F1, PRKAR1A, PSMD12, PTCH1, PTPN11, NECTIN1, PYCR1, RAF1, RASA2, RIT1, RPS6KA3, RPS28, RRAS, SHH, SIX3, SKI,
SLC6A8, SOS1, SOS2, SOX11, SYP, TBX1, TCF12, TCF20, TCOF1, TSPAN7, TWIST1, UBE2A, WNT5A, ZIC1, ZNF711, ZNF41, LZTR1, USP9X, LTBP4, KCNAB2, DCHS1, BANF1, AIFM1, FIBP, ZNHIT3,
EFTUD2, COG1, ARHGEF6, CHST3, POLR1C, FRMPD4, HDAC4, CUL7, SEC24D, AMMECR1, MED12, LRPPRC, SF3B4, SEC23A, DEAF1, EBP, YME1L1, RAI1, CPLX1, POP1, KCNQ1OT1, MID2, IL1RAPL1, B4GALT7, RNF13,
MRAS, CILK1, CNKSR2, RAB3GAP1, IQSEC2, POGZ, SLC35D1, BICD2, SATB2, SMCHD1, OBSL1, KAT6B, ATP6V0A2, FTSJ1, RAB3GAP2, POLR1A, SETBP1, ZBTB20, B3GAT3, IFT81, DSE, SLC25A24, SOST, GMNN, POLR1D,
MLXIPL, IFT52, WAC, PTRH2, RAB23, BCL11A, TMCO1, NDUFB11, RFWD3, LINS1, POMGNT1, OSGEP, PIGV, IARS2, FAM20C, KIF15, CCDC47, HECW2, WDR35, KMT2C, MRPS14, STEEP1, PRDM16, NXN, UPF3B,
ALG12, FAT4, USB1, TBL1XR1, EHMT1, ALG13, COL18A1, ITCH, CCDC8, ANTXR1, SLC9A7, WDR73, TSR2, MYSM1, RAB39B, SP7, CANT1, B3GALT6, PTCHD1, A2ML1, CEP120, ARX, STAC3, H19, TSEN54,
ZNF81, USP27X, H19-ICR

Disease: Midface retrusion
UMLS: C1853242
